Disease: X-linked cone-rod dystrophy 3
Species: Caenorhabditis elegans
Database: Alliance of Genome Resources disease annotations
Description: A cone-rod dystrophy that has material basis in mutation in the CACNA1F gene on chromosome Xp11.
Identifier: DOID:0111007
Synonyms: CORDX3
Parent terms: is a cone-rod dystrophy; is a X-linked recessive disease
Evidence codes: IEA electronic annotation

Associated genes (1):
- egl-19 (Voltage-dependent L-type calcium channel subunit alpha): implicated via orthology, IEA based on CACNA1F (Hsa)
